Organism: Mus musculus
Source: Enrichr library MGI Mammalian Phenotype 2017
Set type: genes associated with a phenotype

Genes (18):
Snap25, Ntsr1, Pnkd, Prkn, Park7, Slc22a3, Pts, Slc18a2, Il6, Tacr1, Drd2, Slc23a2, Apba1, Nos3, Mapk10, Lrrk2, Nr4a2, Ddc

Gene set: MP:0001905 abnormal dopamine level
